Organism: Dictyostelium discoideum
Source: Gene Ontology annotations
Aspect: cellular component
Evidence codes: IBA biological aspect of ancestor; IEA electronic annotation; ISS sequence or structural similarity

Genes annotated directly (3):
- hus1: part of, IEA; ISS; IBA
- rad1: part of, ISS; IBA
- rad9 (component of 9-1-1 complex): part of, IEA; ISS; IBA

GO term: checkpoint clamp complex
Conserved heterotrimeric complex of PCNA-like proteins that is loaded onto DNA at sites of DNA damage.
Identifier: GO:0030896
Synonyms: CCC; Rad9-Hus1-Rad1 (9-1-1) clamp complex
Parent terms: is a nuclear protein-containing complex; part of condensed nuclear chromosome
